Organism: Homo sapiens
Source: Human Phenotype Ontology gene annotations

Genes with this phenotype in their diseases (3):
- CYP2R1 (cytochrome P450 family 2 subfamily R member 1): Hypocalcemic vitamin D-dependent rickets (ORPHA:289157, very frequent)
- CYP27B1 (cytochrome P450 family 27 subfamily B member 1): Hypocalcemic vitamin D-dependent rickets (ORPHA:289157, very frequent)
- TRPV4 (transient receptor potential cation channel subfamily V member 4): spondylometaphyseal dysplasia, Kozlowski type (OMIM:184252)

Phenotype: Irregular, rachitic-like metaphyses
Identifier: HP:0005042
Parent terms: is a Metaphyseal irregularity
